Compounds and their targets, Probes & Drugs
Organism: Homo sapiens
Each line gives the genes, then the name.

SRC (biochemical pActivity 6.3); EGFR (biochemical pActivity 4.12) -> ICX5609217
SRC (biochemical pActivity 6.51); ABL1 (biochemical pActivity 6.66) -> PD091130
SRC (biochemical pActivity 6.52); ABL1 (biochemical pActivity 6.47) -> PD091128
SRC (biochemical pActivity 6.55); GAK (biochemical pActivity 8.0; cellular pActivity 6.46); EGFR (biochemical pActivity 7.66; cellular pActivity 5.27) -> RPR-108518A
SRC (biochemical pActivity 6.56); GSK3B (biochemical pActivity 6.22); AURKA (biochemical pActivity 7.62) -> PD085290
SRC (biochemical pActivity 6.56); HCK (biochemical pActivity 6.26); LCK (biochemical pActivity 8.0) -> PD082700
SRC (biochemical pActivity 6.6) -> PD015745
SRC (biochemical pActivity 6.61); ABL1 (biochemical pActivity 6.43) -> PD092001
SRC (biochemical pActivity 6.66); ABL1 (biochemical pActivity 6.72) -> PD091092
SRC (biochemical pActivity 6.68) -> trabectedin
SRC (biochemical pActivity 6.68); ABL1 (biochemical pActivity 6.66) -> PD091124
SRC (biochemical pActivity 6.7); ABL1 (biochemical pActivity 6.72) -> PD091989
SRC (biochemical pActivity 6.7); ABL1 (biochemical pActivity 6.98) -> PD091985
SRC (biochemical pActivity 6.7); ABL1 (biochemical pActivity 7.78) -> PD085166
SRC (biochemical pActivity 6.77); ABL1 (biochemical pActivity 6.12) -> PD092007
SRC (biochemical pActivity 6.77); ABL1 (biochemical pActivity 6.68) -> PD091993
SRC (biochemical pActivity 6.78); ABL1 (biochemical pActivity 7.04) -> PD091983
SRC (biochemical pActivity 6.89); LCK (biochemical pActivity 4.96) -> Y-c[D-Pen-(3-I)Tyr-GSFC]KR-NH2
SRC (biochemical pActivity 6.98); HCK (biochemical pActivity 6.8); LCK (biochemical pActivity 8.52) -> PD081470
SRC (biochemical pActivity 7.02); LCK (biochemical pActivity 8.46; cellular pActivity 8.46) -> BMS-279700
SRC (biochemical pActivity 7.17) -> T338C Src-IN-2
SRC (biochemical pActivity 7.7); LYN (biochemical pActivity 9.4); EGFR (biochemical pActivity 6.82) -> CGP 77675
SRC (biochemical pActivity 7.85); EPHA2 (biochemical pActivity 7.96); DDR2 (biochemical pActivity 7.29) -> ALW-II-41-27
SRC (biochemical pActivity 8.0); ABL1 (biochemical pActivity 6.92) -> PD134498
SRC (biochemical pActivity 8.06); FYN (biochemical pActivity 5.54) -> PD085327
SRC (biochemical pActivity 8.22); EPHB4 (biochemical pActivity 6.89) -> PD082100
SRC (biochemical pActivity 8.57); ABL1 (biochemical pActivity 8.62) -> UM-164
SRC (biochemical pActivity 8.85); ABL1 (biochemical pActivity 7.71) -> PD082783
SRC (cellular pActivity 6.46) -> PD242471
SRC (cellular pActivity 7.52) -> PD082777
SRC (cellular pActivity 7.58) -> PD083954
SRC (cellular pActivity 7.78) -> PD083873
SRC (cellular pActivity 7.96) -> PD083218
SRC (covalent) -> PD135515
SRC (covalent; biochemical pActivity 5.26); YES1 (biochemical pActivity 5.26) -> PD135518
SRC (covalent; biochemical pActivity 5.28); FYN (biochemical pActivity 6.05); EGFR (cellular pActivity 6.16) -> PD168844
SRC (covalent; biochemical pActivity 5.4) -> PD135522
SRC (covalent; biochemical pActivity 5.45) -> PD135513
SRC (covalent; biochemical pActivity 5.92) -> PD135514
SRC (covalent; biochemical pActivity 6.03); FGFR1 (biochemical pActivity 6.41) -> PD135520
